Organism: Saccharomyces cerevisiae
Source: YeastCyc, ConsensusPathDB

Genes (9):
PHO11, PHO5, THI6, THI20, THI21, THI80, PHO12, DIA3, PHO3

Pathway: thiamin salvage IV
